# hsa-miR-92b

Organism: Homo sapiens
Source: miRecords validated targets

Validated targets (1):
- CDKN1C (cyclin dependent kinase inhibitor 1C): PMID 19544458
